SL422
Homo sapiens, DGIdb

Targets (6):
- MMP13 (matrix metallopeptidase 13): inhibitor; GuideToPharmacology
- MMP15 (matrix metallopeptidase 15): inhibitor; GuideToPharmacology
- MMP16 (matrix metallopeptidase 16): inhibitor; GuideToPharmacology
- MMP7 (matrix metallopeptidase 7): inhibitor; GuideToPharmacology
- MMP8 (matrix metallopeptidase 8): inhibitor; GuideToPharmacology
- MMP9 (matrix metallopeptidase 9): inhibitor; GuideToPharmacology
